Gene set: dabigatran
Species: Homo sapiens
Database: Harmonizome dataset Guide to Pharmacology Chemical Ligands of Receptors
Description: An aromatic amide obtained by formal condensation of the carboxy group of 2-{[(4-carbamimidoylphenyl)amino]methyl}-1-methyl-1H-benzimidazole-5-carboxylic acid with the secondary amoino group of N-pyridin-2-yl-beta-alanine. The active metabolite of the prodrug dabigatran etexilate, it acts as an anticoagulant which is used for the prevention of stroke and systemic embolism. (Chemical Entities of Biological Interest Ontology, CHEBI_70752)
Link: http://www.guidetopharmacology.org/GRAC/LigandDisplayForward?ligandId=6380
Set type: ligand (chemical)
Association: receptor-ligand (chemical) associations by expert curation
Measurement: association by literature curation

Genes (1):
F2
